# 5'-(N(7)-methylguanosine 5'-triphospho)-[mRNA] hydrolase activity

Organism: Mus musculus
Source: Gene Ontology annotations
Aspect: molecular function
Evidence codes: EXP inferred from experiment; IBA biological aspect of ancestor; IDA direct assay; IEA electronic annotation; ISO sequence orthology; ISS sequence or structural similarity

Catalysis of the reaction: a 5'-end (N7-methyl 5'-triphosphoguanosine)-ribonucleoside in mRNA + H2O = a 5'-end phospho-ribonucleoside in mRNA + N7-methyl-GDP + H+.

Genes annotated directly (7):
- Dcp1a (decapping mRNA 1A): enables, IEA; ISS; ISO
- Dcp1b (decapping mRNA 1B): enables, IEA; ISS
- Dcp2 (decapping mRNA 2): enables, EXP PMID:21070968; IEA; ISS; IBA; 1 more
- Nudt16 (nudix hydrolase 16): enables, IEA; ISS; ISO
- Nudt16l2 (nudix hydrolase 16 like 2): enables, IEA
- Nudt17 (nudix hydrolase 17): enables, IDA PMID:23353937; IEA
- Nudt3 (nudix hydrolase 3): enables, IDA PMID:23353937; IEA; ISO

Shown not to apply (5):
- Nudt1 (nudix hydrolase 1): enables, IDA PMID:21070968
- Nudt16l1 (nudix hydrolase 16 like 1): enables, IDA PMID:21070968
- Nudt4 (nudix hydrolase 4): enables, IDA PMID:21070968
- Nudt5 (nudix hydrolase 5): enables, IDA PMID:21070968
- Nudt7 (nudix hydrolase 7): enables, IDA PMID:21070968

Identifier: GO:0140933
Synonyms: m(7)GpppN-mRNA hydrolase activity
Parent terms: is a pyrophosphatase activity
